# regulation of protein targeting to mitochondrion

Organism: Homo sapiens
Source: Harmonizome dataset GO Biological Process Annotations 2025
Set type: biological process
Association: gene-biological process associations from curated gene annotations
Measurement: association by literature curation

Any process that modulates the frequency, rate or extent of protein targeting to mitochondrion. (Gene Ontology, GO_1903214)

Genes (41):
- ABLIM3 (actin binding LIM protein family member 3)
- ARIH2 (ariadne RBR E3 ubiquitin protein ligase 2)
- ATG13 (autophagy related 13)
- ATP5IF1 (ATP synthase inhibitory factor subunit 1)
- BAG4 (BAG cochaperone 4)
- C11orf65 (chromosome 11 open reading frame 65)
- CDKN2A (cyclin dependent kinase inhibitor 2A)
- CSNK2A2 (casein kinase 2 alpha 2)
- FBXW7 (F-box and WD repeat domain containing 7)
- FZD5 (frizzled class receptor 5)
- GSK3A (glycogen synthase kinase 3 alpha)
- HAX1 (HCLS1 associated protein X-1)
- HPS4 (HPS4 biogenesis of lysosomal organelles complex 3 subunit 2)
- HSPA1L (heat shock protein family A (Hsp70) member 1 like)
- HTRA2 (HtrA serine peptidase 2)
- HUWE1 (HECT, UBA and WWE domain containing E3 ubiquitin protein ligase 1)
- LEPROT (leptin receptor overlapping transcript)
- LMAN1 (lectin, mannose binding 1)
- LRRK2 (leucine rich repeat kinase 2)
- MAGI1 (membrane associated guanylate kinase, WW and PDZ domain containing 1)
- MICALL2 (MICAL like 2)
- NPEPPS (aminopeptidase puromycin sensitive)
- PARL (presenilin associated rhomboid like)
- PINK1 (PTEN induced kinase 1)
- PRKN (parkin RBR E3 ubiquitin protein ligase)
- RAC2 (Rac family small GTPase 2)
- RHOU (ras homolog family member U)
- RNF31 (ring finger protein 31)
- SAE1 (SUMO1 activating enzyme subunit 1)
- SH3GLB1 (SH3 domain containing GRB2 like, endophilin B1)
- SIAH3 (siah E3 ubiquitin protein ligase family member 3)
- SREBF1 (sterol regulatory element binding transcription factor 1)
- SREBF2 (sterol regulatory element binding transcription factor 2)
- TOMM7 (translocase of outer mitochondrial membrane 7)
- UBE2D3 (ubiquitin conjugating enzyme E2 D3)
- UBE2J2 (ubiquitin conjugating enzyme E2 J2)
- UBE2L3 (ubiquitin conjugating enzyme E2 L3)
- UBL4B (ubiquitin like 4B)
- UBL5 (ubiquitin like 5)
- USP36 (ubiquitin specific peptidase 36)
- VPS11 (VPS11 core subunit of CORVET and HOPS complexes)

Link: http://amigo.geneontology.org/amigo/term/GO:1903214
